Organism: Mus musculus
Source: miEAA, miRPathDB GO Biological process mature

microRNAs (5):
mmu-miR-1983, mmu-miR-1b-3p, mmu-miR-3097-5p, mmu-miR-412-3p, mmu-miR-471-3p

microRNA set: drug transmembrane transport
